HEY2 (hes related family bHLH transcription factor with YRPW motif 2)
Homo sapiens, ChEA3, Enrichr query co-occurrence library

Content: the 300 genes that most often appear with the factor in gene lists submitted for enrichment analysis

Co-occurring genes (299):
FOS BHLHE40 EGR1 HEY1 SERPINB8 IGFBP5 PTP4A3 CXCL12 DLEC1 CXCR4 CCN2 AURKB PXDN IGFBP3 ID3 KLF4 TGFB2 DDR2 LRIG1 LEF1 TIMP3 SGK1 SOX2 VCAN GATD3
ID1 SOX9 FZD9 EDNRB ID4 NCOA3 CYP1B1 HOOK2 EGR2 GJA1 FOXC1 CXXC1 DUSP6 EPAS1 FN1 THBS1 ADAMTS1 TXNIP EGR3 ID2 DDIT4 MYC CEBPD TINAGL1 EFEMP1
TAGLN SERPINE2 JAG1 BAMBI ADM CDH2 MAFB DPYSL2 CCN1 MLF2 FGFR1 JUN EFNB2 NR2F2 PCDHB16 EBF1 FHL2 ATF3 ACTA2 SMIM29 KDR ETS1 CXCL10 SFRP2 KIT
TNC MEF2C SULF1 ABCA1 APOE CAV1 PRSS23 COL4A1 NR4A2 CADPS2 HOOK1 MEIS1 MEIS2 MPPED2 NR2F1 PMEPA1 EDNRA MYB GADD45G TGFBI BMP2 COL1A1 PDK4 RGS2 SEMA6A
LPAR1 FOSB BMP4 KLF6 PHLDA1 CDKN1A GEM RGS5 IGFBP4 NFIA PXMP2 CADM1 ALDH1A3 BMP7 NRP1 LPL TPM1 PDLIM3 NELL2 GADD45B WNT5A SPRY1 SPARC ATP1A2 FGFR2
PRDM1 TWIST1 EPHA4 EDN1 CCND1 RBM24 NPRL3 DUSP12 MCAM GPRC5B PRICKLE1 CITED2 EFHD1 FLT1 SULF2 GPX3 TMEM100 VIM PLPP3 SORBS1 BTG2 IRX3 NTRK2 SFRP1 PGF
CELSR1 HSPB8 SLC7A2 TBX2 PTGS2 CCND2 BCL6 ZEB2 PDGFRA PTN NR4A1 FZD7 RND3 ETV1 COL3A1 GUCY1A1 PLK2 PPP1R3C GPNMB SOX4 FOXO1 VSIG2 PARM1 ANO1 DUSP4
BCL11A LIMCH1 TGFBR3 COL4A2 EGLN3 AKAP12 STC2 DUSP5 SEMA3C NES COL1A2 CD36 CGNL1 TRIB2 DACT1 SHISA2 ENPP2 FMO4 S1PR3 ANGPTL4 ENTREP1 JUNB LOXL2 SOX11 DPYSL3
VEGFA SLIT2 CSRP2 TPD52L1 HEYL PDGFRB NIBAN1 CD44 LTBP1 DHRS3 FBXO32 PDZRN3 OSER1 EPHA3 BCL2 NFIB SEMA5A GATA3 MSX1 CDH13 EGFR ACKR3 NAV2 NCAM1 CCL2
CA2 IER3 PLXDC2 SOCS2 FGFR3 PCDH7 RASL11B PLOD2 ITM2C HHAT CRISPLD2 IRS2 COL5A2 HMCN1 FST BTF3P11 AHNAK CYP26B1 SNAI2 SLC2A1 PPARGC1A PTCH1 SMAD7 MN1 MGP
ADCY1 LGALSL EFNA1 PTPRZ1 S1PR1 FZD1 MAF ENPP1 RHOB MYCN MATN2 TFPI IGFBP7 IRS1 TGM2 FREM2 UNC5B SERPINE1 BDNF MYL9 GAS1 SLC1A3 RGS16 SLC7A11 INHBA
LOX IGFBP2 NOTCH3 SORBS2 SLC24A3 LRP4 DTNA PDPK1 INHBB PREX1 FRZB SPARCL1 OLFML2A CHEK2 ZFP36 CDH11 CDH19 POSTN CNTN1 HSPB1 DCN NDRG1 MYLK PBX1
